pamidronate
Homo sapiens, Harmonizome dataset CTD Gene-Chemical Interactions

Link: http://ctdbase.org/detail.go?type=chem&acc=C019248
Set type: chemical
Association: gene-chemical associations by manual literature curation
Measurement: association by literature curation

Genes (19):
- ALPL (alkaline phosphatase, biomineralization associated)
- B2M (beta-2-microglobulin)
- BCL2 (BCL2 apoptosis regulator)
- BGLAP (bone gamma-carboxyglutamate protein)
- BIK (BCL2 interacting killer)
- CASP3 (caspase 3)
- CASP9 (caspase 9)
- COL1A1 (collagen type I alpha 1 chain)
- CRP (C-reactive protein)
- FDPS (farnesyl diphosphate synthase)
- FGF23 (fibroblast growth factor 23)
- IL6 (interleukin 6)
- MAPK1 (mitogen-activated protein kinase 1)
- PARP1 (poly(ADP-ribose) polymerase 1)
- RAP1A (RAP1A, member of RAS oncogene family)
- RHOA (ras homolog family member A)
- ROCK1 (Rho associated coiled-coil containing protein kinase 1)
- TNF (tumor necrosis factor)
- TNFRSF11B (TNF receptor superfamily member 11b)
